Organism: Mus musculus
Source: CellMarker 2.0
Tissue: Focculus
Condition: normal

Marker genes (1):
- Drd3 (dopamine receptor D3): experiment (PMID 34616064)

Cell type: Purkinje cell, Focculus
Cell Ontology: CL:0000121
Papers: A transcriptomic atlas of mouse cerebellar cortex comprehensively defines cell types. Nature 2021 (PMID 34616064)
